Transcription factor: Ar (androgen receptor) (part 3 of 3)
Species: Mus musculus
Database: TFLink, small- and large-scale evidence

Targets, continued:
Hsd17b11, Nrgn, Chrna7, Dbnl, Hmgcr, Rhebl1, Pacsin3, Vps72, Pcx, Fam53c, Phf3, Abtb3, Vac14, Sh2d5, Gng4, Cbx7, Ckap5, Arl2, Cox6a1, Rnf166, Ptdss2, H3c2, Cyp39a1, Inpp4a, Qars1,
Cldn18, Rer1, Rsrc1, Smim8, Orc2, Enkur, Brd9, Igsf9b, Slc35a3, Srsf9, Ddx6, Fancm, Sft2d1, Mrps34, Il34, Fbxo24, Bclaf3, Atp2c1, Camsap1, Rpgr, Fzd4, Cltb, Map3k15, Rnf167, Cgnl1,
Klf13, Gng13, Cpsf3, Gpalpp1, Add1, Prps1l3, Zfp800, Smim19, Ebf1, H3-3a, Il15ra, Abcf3, Map4, Pradc1, Phospho2, Usp10, Cavin2, Tti2, Ap5m1, Duoxa2, Spats2l, Clmn, Prkrip1, Pgghg, Ccnjl,
Arhgap12, Smim30, Ier2, Itsn1, Nub1, Zfp410, Btd, Rc3h1, Eid2, Fam185a, Rnf146, Kcnk2, Fam124a, Nherf2, Homer3, Psmb4, Wbp1, Ddx20, Shprh, Glt28d2, Zfp235, Ikzf5, Ahcyl1, Xrcc4, Rhot2,
Wwp1, Preb, Rab35, Zfp93, Rnf8, Nipal3, 1700056E22Rik, Ssh2, Bcl7b, Zfp266, Sap30l, Pald1, Ctcf, Brms1l, Dido1, Sdad1, Pcbp3, Misp3, Lpin3, Krabd3, Timm13, Dcbld2, Defb28, Epc1, Tmem237,
Oc90, Mtr, Sema5a, Cbll1, 1700010I14Rik, Elof1, Stx18, Micos10, Ubald2, Rnf113a2, Usp31, Tbcd, Chrna2, Vegfb, Sfmbt1, Slc8b1, Sox12, Uqcrc1, Ifne, Aph1b, Clk2, Synpo, Tbc1d1, Thoc2l, Thsd1,
Cfap157, Emd, Gdf9, Or1e22, Rprd1a, Rbm43, Pofut1, Nrbp1, Fam163a, Kansl2, Slc40a1, Ptger4, Ssc4d, Nsd2, Rnf144b, Vps8, Tspyl4, Brme1, Cadm2, Robo2, Crybg2, Pals1, Sowahb, 9030612E09Rik, Pcdh1,
Zfp871, Arl5a, Nup54, Dhx40, Mypop, Ncapg, D5Ertd579e, Rad51, Usp33, Arhgap19, Gatc, Frs2, Zfp623, Nploc4, Nr4a1, Hsdl1, Golim4, Ap3s2, Rbm5, Smpd1, Sema6c, Fam174a, Galk1, Amt, Suco,
Adk, Tmem116, Kcnq2, Ints11, Atp5po, Ccne2, Abca5, Macir, Scfd2, Alad, Ucp3, Aldh3a2, Prpf39, Sgk1, Aamdc, Gabpb1, Apobec3, Pawr, Fosl2, Prkdc, Rin2, Pdha1, Kif1c, Dnah6, Get4,
U2af1l4, Zfp9, Unc13a, Cog8, Orm3, Ubfd1, Dpp9, Ptpn14, Chd8, Tvp23b, Tbl2, Nap1l4, Mt1, Pias1, Prkag1, Ccdc71l, Ifitm3, Tcstv2b, Ptprb, Klhdc4, Hcls1, Sars2, Cspp1, Fbxo33, Hmx1,
4833439L19Rik, Lpcat4, Crtc3, Lsm5, Nup205, Ctdnep1, Tut7, Apoo, Wrap73, Uap1, Fdps, Aox3, Slitrk6, Nomo1, Six4, Izumo1r, Gm26920, Tmem126a, Cggbp1, Raver1, Gm10801, Lonp1, Zranb2, Fau, Pigc,
Kcna3, Rcl1, Spata1, Nod1, Taf10, Tmem63a, Trim21, Ccdc12, Wdr73, Ptpn12, Ces1f, Stambpl1, Cln3, Arf4, Mob1b, Nectin4, Tceal8, Dlat, Trim47, Zbtb48, Itpripl1, Cyb5d2, Tram2, Gm2a, Myo1h,
Ctnna3, Hnrnpd, Mpped2, Serf1, Usp46, Lipa, Cpd, Lrig3, Clk4, Fthl17a, Adgrd1, Ccdc174, Zfyve26, Tubb4b, Dlgap4, Paics, Grb14, Josd1, Acap3, Cd5, Cdyl2, Hey2, Rbis, Zfp668, Pus10,
Mphosph8, Naxe, Hnrnpr, Dtnbp1, Gm10642, Mdk, Mal, Kpna1, Zfp697, Usp36, Evi5, Phactr2, Dync1h1, Dhcr24, Sema6a, Cryl1, Uggt1, Hyi, Wdr5b, Abhd13, Rexo1, Ranbp17, Mak16, Mrpl39, Gnptab,
Sgip1, Dcph1, Clcn6, Atp5mc2, Amdhd2, Jade3, Polr2j, Hook2, Rnf4, Sgk2, Zscan22, Zfp930, Gpank1, Zfp322a, Abhd18, Cstf2t, Kcnj11, Fam3a, Mtpap, Adipor2, Bcs1l, Zmiz1, Efna3, Aldh3b2, Slc26a3,
Rps27, Dgkz, Lnx2, Parp6, Celsr3, Cnst, Cdkn2aip, Grn, Fam163b, Dnajc30, Zmiz2, Gmfg, Trbv13-2, Bcl10, Klf2, Tmem38a, Kpnb1, Atrn, Aplp2, Ephx4, Arsg, Tut4, Ptov1, Wdr89, Cldnd1,
Slc16a10, Orc3, Wdr3, Lrrc75a, Zfp935, Zfp595, Tab1, Comtd1, Anapc2, Phf11, Tspan9, Ehbp1l1, Proser1, Nfix, Arpc2, Oip5, Pdia3, Tlcd4, Rnf115, Dbp, Cyp4f17, Ikbip, St7l, Mtnd4l, Zfp575,
Tmx3, Slco2a1, Gdpd1, Pla2g6, Lpcat3, Dcaf17, Slc30a1, Abt1, Mmp7, Ddt, Cdk11b, Aldh1a2, Wdfy2, Nedd1, Eif4g3, Ak6, Srrt, Aif1l, Rfk, Nle1, Calml3, Agtpbp1, Sucla2, Mettl21a, Cdh24,
Kat6a, Hmox1, Scaf4, Mrpl10, Cops6, Trim12c, Rbpj, Allc, Ucp1, Arcn1, Usp20, Cntnap3, Arsi, Teddm2, Rnf170, Ciao1, Ttc38, Plekhm2, Dnal4, Rilpl1, Herc2, Aldh6a1, Evi5l, E030030I06Rik, Zfp747,
Ndufs7, Eif3a, Agfg1, Ldlrad4, Ormdl1, Ccl3, Coasy, Dffb, Maf1, Nrg4, Prr36, 2510039O18Rik, Ttc14, Dok4, Bptf, Pnpla2, Slc12a7, Dhrs4, Pdcd11, Foxd2, Mmachc, Mia3, Garnl3, Gstm7, 1700049E17Rik1,
Fank1, Ltbp1, Mapk13, Ankrd27, S100a4, Gamt, Htra1, Zwint, Pi4ka, Kpna4, Gins1, Slc44a2, Mmadhc, Pbx1, Gm11146, Mrps16, Apol6, Siah1b, Tgfb2, Ppp1cc, Gdf1, Syf2, Nkpd1, Nedd8, Polg2,
Coro6, Pdcd7, Emc3, Rimbp3, Smim35, Immt, Nhlrc4, Nasp, Ehd1, Fxr2, Hgs, Pot1a, Tuba4a, Shisal2a, Epb41l4a, Dhdds, Ccng1, Mettl9, Ubap2l, Atf1, Lrfn1, Pptc7, Pnmt, Tlk2, Med13l,
Txndc11, Zfp609, Gstcd, Slc29a4, Zfp655, Tango2, Arl1, Lancl2, Podn, Ncbp2, Chrm1, Tmem120a, Rps29, Fbxw11, Klc2, Or10ah1-ps1, Krt18, Smg5, Terf2ip, Yars2, Lrsam1, Rab24, Adam32, Rapgef1, Gm10941,
Cuta, Ddb1, Otud4, Fbxw17, Taf1c, Frg2f1, Dlec1, Tpd52l1, Cdkl3, Yipf7, Zfp277, Mapk14, Zbtb7b, Me3, Nherf1, Sack1e, Crb1, Mab21l3, Ly6e, Sec23b, Txndc9, Cd99l2, Filip1, Birc6, Nos1ap,
Serinc4, Dixdc1, Acox1, Tmem229b, Shoc2, Peak1, Gda, Hspa5, Nsf, Wnt10a, Cacng2, Rapgef2, Rpl35a, Spdye4b, Iars1, Liph, Eri1, Tdrd1, 3110070M22Rik, Elp6, Slc45a3, Ublcp1, Ergic3, Ube2e1, Snurf,
Cox4i1, Pced1a, Pak1ip1, Cbr1, Prkcz, Kcnk1, Camk2b, Dzank1, Cfdp1, Cnot10, Jak1, Rtp3, Zfp383, Mcm3ap, Vps13c, Acbd5, 4930524J08Rik, Tmem79, Glrx2, Dpy30, Ptcd1, Tent5c, Secisbp2, Grk5, Trmt1l,
Cpne3, Setd5, Tmem164, Pdzk1ip1, Inpp5d, Tuba1c, Mcts2, Ccser1, Tanc2, Stx2, Ap1g1, Pwwp3a, Mettl17, Cacul1, Shb, Mnat1, Tceanc2, Terf2, Alg11, Slc39a3, Tnip1, Nfat5, Taf1d, Ndc80, Cntrl,
Tigd5, Oxct1, Cpped1, A730015C16Rik, Rsbn1l, Peli3, Abcb4, Mtch2, Nol7, Elp1, Mindy1, Heg1, Nup88, Tnfaip3, Eef1a1, Trappc3, Edar, Knstrn, Mif4gd, Rora, Exd1, Cebpa, Ythdf3, Mrpl1, Crybb3,
Unc45a, Cutc, Plekhg3, Ces1d, Pitpnb, Dst, Spag9, Gmeb2, Morf4l2, Pick1, Sirt4, Fitm2, Atg14, Cenpi, Hs3st3b1, Pld3, Aggf1, Batf2, Slc35b1, Hook3, Chst3, Sat1, Ssc5d, Diaph1, Btf3,
Cyp4b1, Rpl3l, Stx11, Mrps12, Mboat7, Coq9, Spi1, Cotl1, Sh3tc1, Aldh4a1, Psmc2, Rai14, Naa50, Slc26a2, Cox8a, Stx17, Airim, Rnf7, Selenof, Kbtbd6, Cnih2, Eif4e3, Trappc4, Tmem44, Zfp641,
Clpp, Pdxk, Btg3, Maskbp3, Tmem70, Acmsd, Anxa2, Stambp, Gbp4, Osgin2, Fbxo21, Ier3ip1, Ermp1, Ppdpf, Tia1, Tert, Cenpe, Jmjd4, Tmem50b, Dennd5a, Rab25, Ttf2, Rrp1b, E130116L18Rik, Cd63,
Bcorl1, Sbds, Fam13c, Uox, Mgmt, Ces2c, Adck5, Nfyc, Trim13, Gm10447, Ehf, Wac, Zbtb10, Fzd9, Pgap3, Lrrc52, Mapkapk3, Slc25a25, Krtap31-3, Atf2, Esyt2, Ankrd60, Adamtsl2, Slc38a11, Rab3il1,
Kmt5a, Cblb, Iffo2, Pip4k2b, Il4i1, Snai3, Nqo2, Camk1, Clcn7, Ssna1, Mtnd6, Tmem86b, Zbtb7a, Pusl1, Nhlrc3, P2rx7, Psca, F2, Arl6ip5, Samd1, Aph1a, Cfap126, Yipf6, Rhpn2, Ercc5,
Prl3c1, Prr11, Zbtb25, Odad1, Sf1, Abhd10, Agmat, Gbp6, Gsk3a, Pofut2, Ptpru, Hspa14, Parp8, Pou2af3, Tacc3, Qpctl, Itgb5, Ccdc181, Zbtb49, Fam178b, Zfp414, Uqcrfs1, Deaf1, Zfp810, Fhip2a,
Got1, 4933427D14Rik, Kbtbd2, Nfya, Zfp759, Lyset, Lmo2, Dpagt1, Mtfr1, Spata13, Ifitm1, Ikbkg, Itm2c, Hoxb1, Cyb5r4, Prdx5, Cd2bp2, Dync1i1, Kctd17, Snx5, Ezh2, Asf1b, Upf3a, Nxph4, Pkn3,
Arhgef4, Slc36a1, Ndrg3, Swi5, Wdr44, Slco2b1, Zfp952, Zc3h10, Chrdl2, Sytl1, Rnf149, Wdfy3, Zfp146, Rbks, Eif5, Gstt3, Dpy19l1, Abcd4, Wwox, Sertad2, Ubr1, Bicdl2, Ddx19b, Fto, Wnt2b,
Rbm12b2, Mat1a, Tm4sf4, Bhlhe41, Ptprg, Ghrhr, Cdk2ap1, 1700064H15Rik, Dlx5, Timmdc1, Supt6, Klc3, Lcn6, Tmem208, Calcrl, Srsf4, Nfkb2, Atad3a, Zfp280d, Rcan3, Scgb2b24, Ppp2ca, Antxr2, Ola1, Stxbp4,
Stk38l, Steap2, Ncoa4, Hbs1l, Ces3b, Eif1ad, Smim13, Pax5, Hivep2, Rffl, Chordc1, Mrpl44, Ing2, Pate6, Mtdh, Psma4, Lrrc58, Dcun1d3, Enpp4, Mydgf, Cep170b, Vkorc1, Hycc2, Sh3bgrl2, Zfp46,
Gnaz, Cep70, Xk, B4galt7, Creb3, Wfdc8, Psph, Man2b1, Vps13a, Nin, Mapkbp1, Ndufs3, Utp3, Kcnj2, Klhdc1, Cdkn2c, Gm29427, Phrf1, Rsl24d1, Zfp473, Drosha, Edn2, Ccp110, Cox10, Dnaaf5,
Susd6, Fv1, M1ap, Zfp521, Ccdc85a, Mobp, Wdr26, Ndufs5, Zc3h18, Bag2, Rbpms, Ppat, Nkd2, Itgb3, Rnf111, Upp2, Adgrg7, Crlf3, Gimd1, Smarcd2, Mdn1, Foxo3, Map4k1, Ihh, Srgn,
Zhx1, Mettl3, Zbed4, Kat2b, Slc10a3, Zfand2b, Psme3ip1, Bin3, Frk, Pih1d1, Dnaaf1, Slain2, Col4a1, Timm8b, Kiaa1522, Cdca3, Tmigd3, Usp24, Vcf1, Papolb, Zfp747l1, Proser3, Mfrp, Slc16a3, Nudt19,
Dcbld1, Gpaa1, Ccnj, Galnt2, Tsc22d3, Rasal2, Clstn2, Zfp879, Aars2, Smim11, Asb1, Fbxw2, Cav2, Gtf2b, Zfp790, A130057D12Rik, Adgrl3, Prss8, Rpl30, Phldb3, Xpo1, Map3k14, Psap, Tmem132c, Taf6,
Odad3, Vcl, Rfesd, Atxn2l, Cdo1, Kif16b, Rnpep, Pdc, Lima1, Abcc2, Siah1a, Emb, Cdc27, Zfand2a, Ezr, Lacc1, Borcs5, Aip, Rpl38, Hp1bp3, Mfsd2b, Zfp148, Pnn, Spink11, Chchd2l2,
Polr3d, Cd200, Zfp658, Uri1, Ube2f, Or10ag58, Nek4, Acrbp, Gin1, Zfp959, Virma, Oser1, Sorbs1, Cirbp, B9d1, Pygo2, Neu2, Dbf4, Usf2, Rnase4, Eif1a, Prom1, Pdlim5, Rnf145, Wasf1,
Il2rg, Telo2, Rmdn2, Zfp518a, Vps13b, Fbxl21, Plcg2, Tcf15, Nup85, Zfp456, Saa1, Surf4, Slk, Lrrc8d, Zfp511, Zswim6, Dock4, Crb3, Hddc3, Gmpr, Mocos, Coq2, Ahsa2, Zscan25, Slc16a6,
Tmem168, Patz1, Atp5f1e, Tmem141, Aplf, Gss, Tmbim4, Aste1, Retreg2, Hif1a, Uqcc5, Mms22l, Eif3h, Ints4, Hnmt, Wdr70, Calu, Fcna, Fbxo48, Aldh3a1, Dync1li1, Ei24, Cib1, Mtres1, Rnf217,
Tspan2, Fbxl3, A930033H14Rik, Spata17, Chrd, Rfx5, Arpc1b, Tspan5, Trappc13, Mrnip, Trap1, Sptssb, Rpl11, Pbxip1, Nmd3, Tmem86a, Arhgef10, Uros, Nfe2l2, Mccc1, Zfp457, Cdk5rap1, Ghr, Armc10, Zfp652,
Ift46, Slc25a4, Foxred2, H2bc22, Smpd4, 6330409D20Rik, Cep97, Chek2, Rpl13a, Lgi4, Ccnt2, Smim5, Hoxa11, Serac1, Cbarp, Fam107a, Copz1, Agap3, Cpne5, Grb2, Pgpep1, Plekha2, Nyap2, Tango6, Tom1l1,
Phyhipl, Gde1, Samm50, H2az1, Fgfr2, Vmn2r19, Dact3, Dlg3, Irf3, Mmp28, Heyl, Zfp267, Itgb2l, Acy1, Bmi1, Acox3, Il31ra, Taf12, Clptm1l, Duox2, Czib, Zfp142, Pelo, Pgam5, Tmem151a,
Ints2, Ddias, Meis2, Acp5, Pcp2, Siae, Izumo4, Slirp, Rabepk, Rell2, Eif1ad16, Ehhadh, Ifnlr1, Rbm7, Dnaaf4, Lsm14b, Ptpn22, Mpc2, Megf10, Prkcd, Elovl1, Parp3, Ttc39a, Atp8b2, Tssk6,
Nanp, Rfc3, Vti1b, Garem1, Ndufa12, Las1l, Ocel1, Pnpt1, Tmem14a, Trp53inp1, Gng8, Emc2, Uaca, Slc19a1, Dync1li2, Plod1, Pigu, Ptms, Cog2, Zfp719, Psmd2, Sult1d1, Rapgefl1, Rabep1, Letm2,
Ptk2b, Slc36a4, Nacc2, Tceal1, Fam222b, Arl3, Cep76, Pigx, Plpp2, I0C0044D17Rik, Uba6, Il17c, Stoml2, Metrnl, Leap2, Cd68, Pwp1, Gemin6, Tex261, Nckap1, Dph7, Habp4, Baz2b, Acat2, Sult1c2,
Lgals8, Larp1b, Adam33, Pds5b, Ngef, Spryd7, Ndufa13, Imp3, Herpud2, Cabp1, Zfhx3, Rad51b, Tmod4, Cactin, Tmem120b, Cldn8, Cyp3a57, Btrc, Srd5a2, Rgs10, Qng1, Topors, Thyn1, Arl13b, Esrp1,
Zfp128, Chst12, Foxj3, Dpf2, Ndufb4, Bnip1, H2ac23, Calb1, Adam9, Nkx1-1, Necap1, Esco2, Col4a2, Pop5, Csnk1g3, Kctd12, Tesk2, Bfar, Thumpd3, Arrb2, Golph3l, Srms, Bnip3l, Pate2, S100a3,
Lrfn4, Fgd4, Entpd1, Abca3, Pctp, Acsl5, Tnks, Cystm1, Gm10645, Sec13, Scnn1b, Txndc2, Mrpl32, Fgd2, Bnip2, Nek2, Dpp4, Cyhr1, Lingo1, Ctu2, Sbf1, Tmem200b, Lrig2, Eml4, Gm10549,
Ap3d1, Rhoc, Wdr12, Harbi1, Folh1, Wdtc1, Dynlt3, Vstm5, Nlrc5, Uxs1, Ndufc2, Dpysl3, Spag8, Polr2a, Mtln, Fam8a1, Imp4, Tmx2, Mad2l1, Plekhg1, Calm1, Nfxl1, Rnf220, Tbc1d9b, Lin37,
Cxcr4, Ift74, Akain1, Snai2, Ccdc157, Mfsd1, Pip, Cyp2b23, Mccc2, Lsm6, Matcap1, Rps15a, Tmtc4, Rab15, Zfp846, Kif6, Cherp, Gm6356, Arap1, Trbv31, Slc35f6, Tox, Rbfa, Smc4, Pde4b,
Isoc2b, Psmd8, Gadd45g, Igfbp4, Stk32c, Zfp629, Mief1, Sp4, Acsm3, Dna2, Ccdc25, Slc26a5, Ube4a, Cisd3, Cdc40, Pcna, Ckap2l, Map3k2, Rgma, Znrf1, Qtman, Fut4, Clec2d, Pdia4, Pacrg,
Slc25a19, Skap2, Ncapd2, Dcaf12, Pgls, Apbb1, Dhx58, Nubp2, Crebl2, Ttc41, Gata3, Lurap1, Sirt2, Flvcr1, Agfg2, Sting1, Sdccag8, Pcmt1, Mettl18, Mxra8, Dnah11, Tiparp, Zkscan4, Trim44, Lin7c,
Vamp9, Rnf187, Kdsr, Plekhg2, Bcas3, Sema3c, Dbi, Rnasel, Tjp2, Ndufaf4, Letm1, H1f2, Zmat5, Tigd3, Ilk, Arb2a, Hspb1, Tent5d, Chchd3, Adgra3, Tcaf1, Ccdc90b, Washc2, Gm2237, Pik3cb,
Ginm1, Manba, Sars1, Chka, Brd1, Zfp874a, Zfp526, Setd6, Smim22, Vrk3, Ppp6r3, Rcor3, Atg101, Tuba1b, Smad4, Agrp, Nek1, Grina, Phf24, Smap1, Zfp444, Spaca6, Marchf8, Snapc4, Plpp5,
Rwdd3, Trmt10b, Sez6, Hmg20a, Aspm, Gm10643, Mdp1, Taf6l, Arhgap33, Paip2, Mmp16, Tram1, Edem1, Npat, Ppp1r16a, Qrich1, Adra2c, Rnf25, Tm2d3, Pdrg1, Igsf8, G3bp2, Hadha, H1f4, Bhlha15,
Rchy1, Arhgap18, Chtf18, Extl2, Spop, Fnbp1l, Khsrp, Echs1, Alkbh1, Dao, Rnf126, Hpgds, Arap2, Tmed5, Cep57l1, N4bp2l2, Eif4ebp3, Pmm1, Atp5pf, P2rx6, Nme6, Nsmce1, Marveld3, Tmem209, Plekhm1,
Lim2, P2rx4, Vdac1, Sf3a2, Fanci, Orc6, Gm20696, Nemf, Wnt5b, Bpgm, Ptprz1, Snx11, Iba57, Ubn1, Tagap, Tm6sf1, Hfm1, Steap4, Shisa7, Wdr48, Safb, Sec31a, Snf8, Rwdd4a, Dusp10,
Nemp1, Dnajb5, Tcirg1, Rbm33, BC034090, Mims1, Synpo2l, Fem1c, Litaf, Mrpl33, Sapcd2, Ung, Pianp, Carmil1, Hnrnpc, Scand1, Fam3b, Galnt3, Akap10, Cstb, Ang, Paqr6, Zbtb41, Hoatz, Trim56,
Sardh, Cd109, Gpbp1, Llgl2, Usp16, Bicdl1, Ankrd10, Lmbr1, Rida, Il11ra1, Alg1, Zfp27, Tlnrd1, Bmp8a, Inava, Cgref1, Slc7a5, Sec24c, Gtf3c2, Ppp1r14a, Rhog, Ablim2, Cpne8, Miga2, Siral2,
Ankrd24, Spata4, Mterf3, St3gal3, Dsc2, Gm37240, Spart, Loxl4, Nup50, Stk24, Pbrm1, Pag1, Abo, Zbtb24, Spinkl, Cyp20a1, Shfl, Cep95, Ttll4, Tigd4, B4galnt1, Erp29, Fcgbpl1, Lrp8, Ak5,
Gas2l1, Cdkal1, Thap4, Scamp4, Tbcel, Rasgef1b, Fbxo11, Dnajb12, Plag1, Clasrp, Zfp748, Tpk1, Dmxl2, Dnmt3b, Napa, Pdlim7, Eddm3b, Dhodh, Churc1, Esco1, Dynll2, Cstf2, Snrnp27, Cmss1, Pmaip1,
Pcyt1a, Lgals1, Zfp458, Mrps31, Rapgef6, Lpgat1, Rufy4, Pim3, Mdm4, Dnajb14, Xpnpep3, Rcc2, Ppm1a, Proz, Fbxl2, Myo5b, Zbtb12, Fbxl15, Vipas39, Taok3, Irf2bpl, Cadm1, Otulinl, Ndufv1, Dync2i1,
Tmem107, Fbxw10, Usp28, Pja2, Tmem184c, Nek9, Gria2, Rnf141, Exoc3, Srp19, Tbcb, Efnb2, Ccdc66, Rprml, Gm28778, Fez1, Dennd4b, Pycr2, Pkn1, Aldh1a1, Rasip1, Ube2d3, Zfp472, Zfp81, Tomm7,
Atp5mc3, Mtnd5, Fam53a, Ccno, Fam170b, Ankrd13a, Usp22, Sord, Spns2, Gm10722, Bms1, Tnfsf18, Trim34a, Smyd2, Edc4, Bola2, Sik1, Scnn1g, Sec11a, Cep131, Plagl1, Tdrp, Shkbp1, Polb, Kat6b,
Ell, Fip1l1, Pold2, L2hgdh, Mllt3, Dglucy, Abhd2, Vwa3b, Slc31a1, Ctbp2, Tsc22d4, Wipi1, Ambra1, Ldlrap1, Epn2, Ube2d1, Ldhd, Zfp729b, Psmb2, Smad5, Clk1, Sdhaf3, Crybg1, Ccdc30, Tmem266,
Fbxl19, Top1mt, Sgms2, Pkn2, Abitram, Opa3, Fancl, Lrrc57, Pcbp2, Khk, Psma2, Pex11a, Ghrh, Morn5, Ephb3, Rgn, Atad2, Nme2, Arl4a, Mgat5, Sik3, Tmem25, Manbal, Qtrt2, Smim14,
Dnajb4, Cdc73, Nt5dc3, Ado, Alkbh8, Slc22a5, Gtpbp1, Fam24a, Fam171a2, Emc7, Ccne1, Cox19, Zfp706, Fstl4, Tsn, Colgalt2, Polr2d, Ggnbp2, Cish, Cd83, Prrx2, Dbr1, Mycbp2, Eloa, Tmem240,
Olfml2b, Fam90a1b, Sel1l, Rgp1, Triml1, Gli3, Dhx30, Smim7, Mvk, Plekha4, Unc93b1, Fam241a, Cpsf6, Urod, Top6bl, Anxa9, Thumpd1, Nr3c2, Tmem176a, Piezo1, Dnajc6, Zfp951, Kcnq1, Fuca2, Dsel,
Ppp4r1, Rpl31, Rarb, Med12l, Adgrv1, Pheta1, Ppp3cb, Cdc5l, Gm10032, Tmx1, Srsf5, Msl1, Pkdrej, Rab3a, Lpar1, Rps5, Fchsd2, Igkv4-62, Socs3, Atat1, Gm20431, Adcy10, Tmem140, Tmco1, Zfp827,
Pde7b, Irf8, Drc11, Pigg, Dclk2, Rarg, Mob3a, Ap3b1, Limk1, Wipi2, Rnaseh2b, Src, Wdr93, Ywhab, Trappc10, Myo3b, Synm, Chdh, Clu, Rbm27, Mrpl37, Timm9, B9d2, Fry, Slc13a2,
Bach2, Tpt1, Fech, Naa12, Glb1l3, Slc13a5, Psat1, Ankrd52, Clcn3, Irf6, Shisa4, Pabpc1l, Atf7, Ubtd1, Btbd6, Paqr3, Mdm2, Zfp219, Ipo5, Atp2a2, Mis18a, Hcfc1, Rasa1, Vill, Serinc5,
Mlf1, Cks1b, Cdc42bpg, Pgap1, Ybx3, Slc49a4, Clip2, Ghitm, Mtcp1, Prkci, Trpc4ap, Acte1, Them7, Fam107b, Defb40, Tmem115, Zfp189, Bhlhe40, Arid2, Cyfip2, Slc35a5, Pxmp4, Chrm3, Mipol1, Pkig,
Dcp1b, Spcs1, Rsl1d1, Fkbp1a, Nsa2, Tubgcp6, Phax, Xkr6, Tcof1, Commd3, Ubxn11, Pla1a, Tra2a, Notch4, Cmc4, Fam234b, Smim12, Dennd3, Shpk, Ndrg4, Bltp3b, Semg1, Cr1l, Mllt10, Adhfe1,
Fabp5, Tubd1, Serpine2, Rnf41, Fmc1, Srp68, Srrm1, Wdhd1, Etv6, Hras, Yars1, Zfp960, Tmbim1, Prpsap1, Ttk, Pdhb, Ppie, Abhd14a, Ak1, Slc13a4, Cog4, Alg2, Ttc27, Ctbs, Otud5,
Clgn, Zfp362, Epn1, Nsmce2, Ap3m1, Kif11, Shank2, Gm20683, Hsd17b8, Ly6g2, Rpl5, Hmgcll1, Slc25a27, Stard4, Atp9b, Mettl23, Oat, Nlk, Pnp, Gpr153, 4930519P11Rik, Rpl24, Oasl1, Ctc1, Rars2,
Rbm14, Wnt6, Snx7, Cabyr, Rpl29, Tbc1d4, Jmjd1c, Hes1, Zfp35, Cacna1s, Egr2, Nop14, Celf3, Setx, Snx32, Actb, Arrdc1, Rcn1, Gpx1, Cstf3, Castor1, Faap24, Nipal1, Larp4b, Anln,
Tbc1d31, Pkm, Phf20, Dram1, Cda, Mblac2, Zfp513, Trp53rka, Alkbh2, Sp3, Axin2, Tulp3, Phf19, Zfp784, Atf3, Wsb2, Tcstv2c, Igsf11, Atp11a, Xrcc1, Pls3, Akr1b1, Apcs, Ptges3, Ggps1,
Kiaa0100, Specc1, Hacd2, Haus6, Cnppd1, Ascc1, Ddx41, Dzip1l, Kdm4c, Kcnab2, Tspan14, A730061H03Rik, Klhdc3, Cxcl2, Setd1b, Polr1e, Cks2, Taco1, Pomgnt1, Zfyve1, Calr4, Rad1, Brap, Plcb1, Scaf8,
Gm42791, Rbm6, Ddost, Snrpe, Arpc5, Tmem201, Nrn1, Psmd11, Cdc16, Ankrd39, Ccrl2, Echdc1, Lin52, Bcl2l11, Cyp27b1, Spty2d1, Slc2a9, Tmem260, Mrps18c, Htra2, Golga2, Coq3, Cend1, Eme1, Tmem53,
Plekhg5, Serpinf2, Coro7, Slc60a2c, Tial1, Mep1a, Mau2, D830030K20Rik, Sfswap, Ly6g5c, Xpo6, Gal3st4, Fgfr3, Sphkap, Cemip, Mup4, B930094E09Rik, Wipf3, Adgrl2, Prdx3, Prrc1, Ext2, Cnnm2, Arrb1, Brd7,
Camta1, Farsa, Pold1, Gm11175, Ssx2ip, Sod2, Dennd1b, Plau, C1galt1, Slf2, Chchd1, Cfap36, Cblc, Fzd7, Snx25, Sdf4, Rab17, Tle2, Rab5b, Nipal2, Rassf3, Bbs5, Aatf, Prelid2, Slc29a2,
Primpol, Igsf9, Prom2, Irs2, Syngr4, Hsf2bp, Cdk12, Atp8a2, Dnajc17, Il7, Hsd17b4, Stard9, Erich2, Mlkl, Or5au1, Ndfip2, Rpl41, Lhfpl4, Efcab9, Mybl2, Bmp7, Vmn1r202, Igfbp7, Trim23, Ppp4r3b,
Rbms1, Anp32a, Mogat1, Gm21974, Aptx, Keg1, Rnpepl1, Acoxl, Hspa4l, Sptlc2, Abcc3, Kctd18, Acad8, Akap7, Srd5a3, Septin6, Bloc1s5, Ttll7, Cdkl2, Tmc6, Hipk2, Smg1, Klf10, Tnik, Oaz2,
Arl6ip6, Ppp1r16b, Myo10, Ddx39a, Selenot, Slc5a9, Cep63, Ccdc162, Hint3, Mtco1, Olfm1, Helb, Snx24, Vstm4, Serpina3a, Lipt2, Cdc37, Sltm, Eda, Nrep, Prrg2, Rassf7, Tma16, Dis3, Cnksr3,
Mea1, Pgap6, Hivep3, Ing1, Tmed10, Pmpca, Prkag2, Stard3nl, Rab29, Prkab1, Ttbk2, Haus2, Blvrb, Nek11, Synj1, Calm2, Plaa, Mkrn2, Ulk2, Slc12a8, Pithd1, Hspb2, Rab6a, Cbx1, H2bc12,
Ninj1, Cmip, Vps51, Cdc50a, Slc25a42, Ap2s1, Fndc3b, Grhl1, Gpcpd1, Calm3, Tafa2, Man2c1, Bbip1, Slc6a18, Plaat5, Aox1, Erich1, Mpdz, Klhl17, Qki, Epg5, Slc25a10, Leng8, Cenpa, Arhgap10,
Resf1, Top3a, Bltp3a, Mylip, Slc28a2, Abcc4, Zfp777, Rpp21, Sema3b, Yme1l1, Akip1, Efcab3, Lcn9, Pibf1, Hectd2, Zc3h12a, Phip, Strn, Slc30a4, Mt-Cyb, Mysm1, Ptgr3, Hint2, Rspo1, Smyd4,
Tanc1, Cant1, Rnf216, Eif2d, Onecut2, Osbpl6, Gnas, Map7d1, Elf2, Mfng, Stx19, Corin, Ran, Ppp1r12b, Dusp2, Kif17, Mtpn, Eef1akmt2, St6gal1, Cdkn2d, Ccdc117, Aimp1, Kdm2b, Slc38a6, Zcchc8,
Wdr45b, Rasa3, Nrp1, Urb2, Rasd1, C1rl, Hnrnph3, Chd9, Fam193a, Gosr1, Ints10, Il1rl1, Cdc123, Ube3c, Plcxd3, Prrx1, Dapk3, Nt5m, Trim67, Clhc1, Nol4l, Trmt6, Tmem97, Nxpe3, Npepps,
Eif3l, Chpf, Skic3, Acin1, Kank1, Eci1, Mapk3, Zfp948, Ankrd33, Yju2, Mb21d2, Il4ra, Rgs11, Ap2m1, Irf2bp1, Tef, Dcun1d2, Taf5l, Dnajc24, Chst13, Eif4a3, Or8b4, Fcho2, Ppp1r13l, Stap2,
Ttll11, Ankrd13d, Baalc, Rbms3, Desi2, Slc61a1, Hsf2, Tex52, Xpc, Jkamp, Disp1, Mrpl28, Pemt, Ndufa10, Art4, Sugt1, Map2k3, Zbtb21, Tmem139, Cxcl10, Csnk1d, Ghdc, Pde6b, Ncaph, Hspd1,
Nfkbid, Kctd6, Kcnn2, Tax1bp3, Nelfe, Nxpe4, Mycbp, Ctnnd1, Arid5a, Tst, Zfp426, Ndufb3, Pxk, Crot, Gm11060, Apex2, Mettl25b, Sesn1, Usp8, Gbe1, Gm21992, Uck1, Dnajc5, Hnrnpm, Exoc4,
Otulin, Igsf3, Rasl2-9, Stard7, Hsdl2, Ddx46, Gm21738, Slc9a8, Cdv3, Arl15, Rnaseh2a, Lamc2, Fzd8, Otud6b, Psmc3, Lrrk2, Eif4h, Sstr4, Tmod1, Eps8l1, Tnfrsf11b, Nde1, St13, Rnf168, Plscr3,
Col1a2, Ccdc86, Tm2d2, Hrh1, Rbck1, Hddc2, Nampt, Trim36, Ulk3, Fan1, Dimt1, Gjb4, Daglb, Cbfa2t2, Psme2, Rsad1, Sh2d3c, Zdhhc14, Scyl2, Nt5c3, Slc35e3, Pkp4, Prkn, Ptpre, Btbd8,
9130230L23Rik, Zfp36l1, Chchd7, Itga6, Adamtsl4, Asb3, Igf1r, Mob2, Atosb, Micos13, Vkorc1l1, Ppfia4, Slc12a6, Mmp24, Mtmr10, Ctps1, Cd53, Fam13b, H2ac6, Prkar1a, Susd4, Chmp3, Pxn, Sepsecs, Tmod3,
Slc15a4, Rmnd5a, Ino80d, Psmd4, Dip2b, Fbxo39, Iah1, Magoh, Rxylt1, Ahcyl2, Tsc1, Fam184a, Psd3, Gfm2, 2310009B15Rik, Speer4d, Cops7b, Gnpda2, Arhgef5, Fbxo5, Cyb5b, Golga1, Top1, Slc7a4, Zkscan5,
Limd2, Palld, Rad9b, Hspg2, Hagh, Sugp1, Alyref, Trp53inp2, Prxl2b, Mocs1, Bco1, Scn5a, Zkscan8, Ddx56, Noxo1, Tal1, Dusp28, Fibin, Bud31, Aatk, Ddx23, Pex14, Krtap4-26, Ltbp4, Acsm2,
Hoxa3, Cacna1b, Ube2e2, Adamts9, Cyp24a1, Spink12, Rpl22, Rogdi, Megf8, Heca, Rsbn1, Dennd1a, Herc3, Bcas1, Fam169a, Gpd2, Cul4a, Bin2, Ttc22, Prdm11, Diablo, Trmt1, Cyb5r3, Ralgapa1, Zcchc2,
Brpf1, Lypla2, Xtbd1, Csnk2b, Zkscan6, Zbtb18, Ostc, Galnt10, Znhit3, Cep20, Epha7, Rcc1, Ccdc136, Cdc6, Slco4c1, Myo5c, Ldlrad3, Nkiras2, Slc33a1, Dnpep, Calr, Ccdc192, Rnf183, Washc3, Rpl27,
Ufsp2, Pgk1, Klhl23, Hspa2, Gfer, Sptan1, Mettl25, Prkca, Rps26, Rps12, Mecr, Bcl2, Atad2b, Znrf3, Brca2, Ptpn1, Flt4, Adamts20, Arhgap44, Sec63, Zfp239, Trh, Iqck, Paip1, Mrps6,
Ssh3, Zfp1006, Rps6kb1, Slc5a3, Kctd9, Arl6, Rcor1, Med4, Grhl2, Nagpa, Fam193b, Kiaa0895, Pou5f1, Plxna3, Mast4, Zfp36l2, Fyn, Slc16a14, Zfp143, Tjp3, Abca17, Unc50, Ganc, Hars2, Cdr2,
Bbs10, Dazap1, Gsk3b, Cdon, Spryd4, Nucb1, Mybpc1, Tax1bp1, Gosr2, Efna4, Copg2, Prpf6, Il16, Ppp1r36, Usp53, Slc35b4, Zfyve28, Jpt2, Edem3, Gchfr, Rbbp8, Nbeal1, Cx3cl1, Tox4, Mettl14,
Tradd, Lars2, Tmem167b, Lix1l, Cep78, Mrps11, Taf9, Defb30, Szt2, Ppp6c, Apex1, Cpne1, Rpl12, Gnpat, Gars1, Tsga10, Dnaja3, Edrf1, Zfp28, Tbce, Tnr, Mapk8ip1, Bdh1, Phlda3, Gba2,
Slc12a2, Ralbp1, Sdcbp, Eva1a, Sec62, Hs1bp3, Cdc42bpa, Rfx7, Ptpn21, Lxn, Kars1, Acot13, Kmt2a, Ppp3cc, Nol8, Prkcb, Ca14, Taf1a, Zfp608, Lpin2, Pld2, Arhgef38, Bcl7a, Mad1l1, Ubc,
Gm10720, Ank, Slc39a1, Alg3, Echdc3, Enoph1, Mgat2, Keap1, Xpot, Tspyl2, Zw10, Tgoln1, Prkg2, Slc5a11, Gbf1, Gm21981, Rmdn3, Esrp2, Polr3f, C4b, Rflna, Rtn4ip1, Tmbim6, Msh2, Ugt3a1,
Nme4, Sesn3, Twf1, Rflnb, Aco2, Stat6, Mmgt2, Pdgfc, Sema4a, Slc9d1, Sox7, Zfp563, Arc, Chp1, Nrde2, Nars2, Lrrc24, Gapdh, Hilpda, Gcc2, Avp, Zfp319, Spring1, P2ry2, Trip12,
Zbtb44, Oxa1l, G2e3, Zfp69, Hells, Cebpzos, Slc25a23, Ofd1, Taf4, Noc2l, Yju2b, Gm20532, Far1, Adgrg1, Atosa, Ifrd2, Trpm8, Eif1ax, Zcchc3, Osgin1, 2610008E11Rik, Stk11, Hibadh, Agpat3, Ankra2,
Nufip1, Timm21, Myg1, Ncdn, Prph, Smim26, Fam161a, Scd3, Naxd, Klf15, Pias4, Trim17, Rbm26, Fam25a, Ndor1, Acot11, Trim68, Gsdmd, Slco1a6, Strip1, Ppp1r9a, Gm27021, Ndufa6, Plek2, Cdc25c,
Timm44, Lasp1, Rps24, Snapc5, Nat9, Ppil1, Rpn2, Dock9, Mtmr7, Diaph2, Capn1, Sh2b3, Armh3, Copz2, Il6ra, Phf21a, Fut8, Psme3, Ksr1, Sfxn2, Ctsc, Uba5, Epha2, Zcchc4, Cry1,
Cdk10, Kri1, Lcmt1, Dmac2l, Ranbp10, Polr3b, Creg1, Tubgcp3, Dhx8, Rasef, Rgcc, Actr2, Hspb6, Gm5113, Paxip1, Bche, Grhpr, Zdhhc21, Mark2, Rps23rg1, Npr2, Anapc10, B3galt5, Tmem74b, Nusap1,
Rnf38, Nrf1, Upf2, Mrps21, Synrg, Gm27235, Dip2a, Myt1l, Ern1, Msrb3, Dnajc4, Foxj2, Trpm7, Plscr2, Tacc1, Ttc33, Mtnd1, Chmp4b, Samd8, Ndufs8, Wdr7, Mon2, Dnase2a, H3c1, Ift22,
H2ac25, Zbp1, R3hdm2, Mrpl13, Leng9, Dtd1, Mtnr1a, Xylt2, Cd80, Gm10718, Sec61b, Rptn, Akap8, Mlxip, Eif3i, Gcc1, Rab3gap2, Dcaf11, Slc2a3, Six5, Appl2, Strn4, Tgs1, Thrap3, Bsph2,
Sh3bp5, Gtf2ird2, Cd164, Tmem108, Zbtb3, Fbxo42, Eno1, Map3k21, Cop1, Wdr74, Agpat5, Rpl14, Hpcal4, Klrg2, Hoxd9, Rrp1, Mnmip1, Ppil2, Sec14l1, Aagab, Ttyh3, Zfp568, Tmem9, Maml3, Washc4,
Kntc1, Cyp4f15, Afap1l2, Lrat, Eml1, Lrrc8c, Pgf, Snx4, Rab11fip2, Rps15, Arfgef1, Sik2, Akt1, Irx2, Hmgb2, Tmem43, Tmem131l, Cxxc4, Oit3, Tesmin, P3h2, Lyst, Hdgf, Cox15, Pnliprp1,
Stpg2, Prr15l, Lrrfip1, Clybl, Slc35e2, Atp6v0a2, Cmtm7, Rpl39, Tcaf2, Mmp3, Tbrg4, Tor1aip2, Bod1l, Ift140, Anapc7, Spg21, Pcdhgc4, Fam32a, Klk1b24, Atp6v0b, Cnot9, Psmg4, Cdca4, Zfp493, Chmp1a,
Ddc, Cdipt, Pdxdc1, Slc39a14, Aifm3, Snx33, Zfp113, Ndufb5, Gdpd5, Zfp184, Foxa1, Atox1, Pnkd, Hmga1, Pik3r5, Clec12a, Fkbp15, Fscn1, Camkk2, Bcl2l15, Rtraf, Iqsec1, Uevld, Eif2ak4, Slc60a2a,
Cd226, Scg3, Os9, Slc16a4, 6820408C15Rik, Tgif1, Zfyve27, Ing4, Thap12, Plxnb2, Tmem192, Tmem248, Zfat, Cryba2, AU041133, Or13j1, Ano1, Ccdc6, Gadd45a, Kdelr1, Scaf1, Cct8, Trnp1, Qsox1, Yy1,
Hs2st1, Mettl15, Igf2, Oas3, Ankrd50, Mxd1, Psma5, Skint8, Sh3bgrl3, Plcl1, Magohb, Ccdc124, Lypd8, Myl6b, Slc25a3, Srebf2, Ccm2, Slc39a8, Tmem101, Grin2c, Spink4, Slc34a1, Styxl2, Zbtb2, Dlg1,
Dynll1, Rpap2, Fbf1, Ints14, Ercc1, Ahsa1, Prcc, Ubap1, Eftud2, Sec24d, Chn2, Blm, Zfp958, Intu, Azin2, C7, Pdxp, Bckdha, Fbxl12, Ggt6, Plcb4, Stim1, Ndnf, Glrx3, Ric8a,
Vrk1, Sun1, Ppt1, Fdxr, Prokr1, Apoc2, Abca7, N4bp3, Cct4, Socs2, Mesd, Triap1, Gm6899, Mms19, Cklf, Arl16, Amacr, Mitd1, Dgcr8, Ndufs1, Suz12, Psma1, 1700049E17Rik2, Cdc42ep1, Hkdc1,
Icosl, Praf2, Atp8a1, Naa15, Camk2d, Hspa4, Nox1, Xpo7, Oxsr1, Rgs2, Tmem62, Polr1f, Il17rd, Galnt11, Tpp2, Gm28036, Gpd1, Syt3, Zfp36, Gm20390, Fcgbp, D930048N14Rik, Tbc1d22a, Kat8, Wars2,
B4galnt3, Trpc4, Zfyve19, Ppid, Mrpl40, Morf4l1, Ints1, Senp1, Ttc13, Egf, Tmem42, H2bc7, Mrgpra9, Snx19, Gucy1a2, Pcyox1l, Erg28, Ttc39c, Kif5b, Pym1, Dus1l, Dab1, Tm2d1, Trmt5, Mroh7,
Dsg2, Plcxd2, Timm22, Tent5b, Dnajc25, Nf2, Ccny, Fut2b, Pard3b, Prxl2a, Wdr37, Dock8, Dtd2, Cad, Kat7, Polr2e, Gm9837, Defb29, Nr2c1, Enpp5, Fgd3, Lnpk, Mlh1, Ift70a1, Gm3187,
Mbtd1, Tmx4, Marchf10, Zswim4, Tpr, Rbmxl1, Slc35f2, Klhl32, Tsen34, Aldh1l1, Mapk9, Eeig2, B3galnt1, Galnt18, Trafd1, Dxo, Bphl, Slit2, Gm10719, Ube2i, Crip1, Mtmr2, Nln, Map2k4, Alg5,
Mpc1, Dnali1, Fdx2, Icmt, Cd47, Sh3bp2, Hdac1, Nupr1, Atl1, Tomm22, Fam171a1, Scly, Ezh1, Slc35f3, Llgl1, Dtx2, Mrpl46, Arpc5l, Dpm2, Smad1, Ddx17, Tbc1d7, Tmem65, Twnk, Iws1,
Slc68a2, Tbx6, Apob, Wrnip1, Tgfbi, Pik3ca, Scarb2, Glipr2, Arfgap1, Ramp2, Stx3, Slc6a12, Mgrn1, Lcor, Sbk1, AU040320, Lypla1, Metap1, Tfdp1, E2f8, Pde1c, Phyh, Lonrf1, Matr3, Hmgxb3,
Pfkl, Efr3a, Trappc2, Psmd7, Ubac1
